Organism: Homo sapiens
Source: Comparative Toxicogenomics Database

Marker or mechanism genes (5):
- PYROXD1 (pyridine nucleotide-disulphide oxidoreductase domain 1): OMIM 617258
- BAG3 (BAG cochaperone 3): OMIM 612954
- LDB3 (LIM domain binding 3): OMIM 609452
- DES (desmin): PMID 20718792, 30055862
- KY (kyphoscoliosis peptidase): OMIM 617114

Disease: Myofibrillar Myopathy
Identifier: MESH:C580316
